Organism: Homo sapiens
Source: DSigDB
Evidence: ChEMBL activity

Targets (2):
- HSD17B10 (hydroxysteroid 17-beta dehydrogenase 10): Potency 25118.9 nM
- MAPT (microtubule associated protein tau): Potency 10000.0 nM

Compound: bilirubin
